GO term: activation of plasma proteins involved in acute inflammatory response
Species: Gallus gallus
Database: Gene Ontology annotations
Description: Any process activating plasma proteins by proteolysis as part of an acute inflammatory response.
Identifier: GO:0002541
Parent terms: is a protein processing; part of acute inflammatory response
Aspect: biological process
Evidence codes: IEA electronic annotation

Genes annotated directly (1):
- F3 (coagulation factor III, tissue factor): involved in, IEA
